positive regulation of mitotic metaphase/anaphase transition
Homo sapiens, miEAA, miRPathDB GO Biological process mature

microRNAs (1):
- hsa-miR-99a-5p
